# salivary gland cell line

Organism: Homo sapiens
Source: Harmonizome dataset TISSUES Text-mining Tissue Protein Expression Evidence Scores
Set type: tissue
Association: protein-tissue associations from automated text-mining of biomedical literature
Measurement: association by text-mining

Genes (90):
ASB14 ACCS RAB11B CDCP1 RAB43 MAML2 CCL23 KRT18 AQP5 PLAG1 CHEK1 CASP3 HSH2D P2RY2 ATP6V0A1 RBSN FCGR1A WIF1 E2F1 HYDIN PDGFC TNF SCNN1A AURKA OBSL1
TNFSF13B SRC TOP1 FPR2 CLDN3 TNFSF9 ITPR3 TRPC1 ADIPOR2 OCLN ADIPOR1 CDC25C NUCLEOLIN SLC25A16 ITPR1 CLDN4 TRPC3 BMP6 WNT1 ICAM1 TP53 UCHL1 GNAQ SEPTIN6 KLK1
APAF1 FN1 CSN3 SERPINA1 S100A4 SDC1 GLB1 MAP6 TGFB1 TLR2 ATIC DNAH8 NRP1 TIMP1 PARP1 CADM1 NR3C2 CAT MMD TGFB3 PGR MLH1 VCAM1 TNFRSF1B TF
ZHX2 FGF7 MMP3 ANXA3 TNFRSF1A PTHLH TGFB2 PDE3B ATM TRPV1 FOS PTGS2 CASP9 FLT1 FGF2
